Kinase: SRC (SRC proto-oncogene, non-receptor tyrosine kinase)
Organism: Homo sapiens
Source: KEA3, mentha library
Content: binding partners from mentha

Interacting proteins (376):
FCGR2C ID4 POLR2H ZNF658B RPL10 KHDRBS1 UBC EPHA4 PIK3R2 KCNB1 ZNF189 TMEM220 CDH1 TNFSF11 LRP1 PLEKHA7 RPP38 ACBD7 LNX1 TNFAIP3 CBL TRIM15 TNS3 NTRK1 SH3KBP1
ARHGAP32 PPARGC1B TAMALIN EPS8 PRDM2 HOXB5 ROR1 CTNND1 MUC1 ARRB1 CA3 GJA1 FYTTD1 GRB2 TMEM185A TLN1 ADRB2 DLGAP1 TRAF6 EPOR CCDC180 DAB2 ZP2 WAS PPP2CB
DDX4 CDC37 CRMP1 PTGER4 BCAR1 AXL PGR PAX3 MED28 PRICKLE3 POLR2J SELENON CBLL1 SRPK2 PTPN11 ACAP1 SHROOM2 KCND3 RAPGEF1 MAPKAPK3 SRCIN1 PLD1 FLNA CRK ASAP2
FGFR1 MDM2 DHX57 RARA PRDM1 JAK2 TLR3 SH2D2A POLR2B ADGRE5 KIFAP3 PTPN23 MAPK1 SYK POLR2D F2RL2 PLSCR1 ANXA7 HSP90AA1 PDIK1L FLACC1 ABCE1 EPHB2 PBK LCT
DLGAP3 TXNIP SKAP1 NDFIP2 CDC25A ARRB2 ALDOB ARHGAP1 MKI67 NR1I3 CSNK2A1 MPZL1 PAX7 HRAS MT-ND2 FBH1 MEPE GRB10 PHF19 HCN2 HSP90AB1 POLR2G CSK SLC9A2 ASAP1
EFNB1 CLTC TBK1 SOS2 NKX2-1 P2RY2 CHUK CDKN1B PRKCZ MAP4K1 GRM1 MAVS TNK2 ESR1 ALOXE3 CCNA1 DNM1 EPB41L3 APP SH3BP1 ACTN1 NXPH3 SYN1 GSN TOM1L1
ADRB3 S100B DDR2 CDH5 AFDN IL36RN RAF1 AKAP6 BMX RACK1 PSMB9 ETS1 PTK2 DGKA GRIN2A MATK CTSV TRAF1 SHANK2 VDR MAPK3 EDNRA ASB16 PALLD PIK3R1
RASGRF1 CKAP5 FANCC ESR2 PTPN2 TLR9 CAST IQGAP1 C1QL4 PTK2B EPHA3 FBP2 SNX17 COX6B1 PXN MAP2K1 OSTF1 SLC29A1 SP1 POLR2C ACTA1 CYP4F2 SPRR2A NANS PDE4D
FASLG EXTL3 FCGR2B EP300 DOK1 ITK ABL2 LCP2 SRC GALNT12 AR HOXC8 GNS KIT YTHDC1 MAPK8IP3 STAT1 IKBKG SOS1 POLR2I ERRFI1 GAB3 BAAT SORBS1 CEACAM21
TRIP6 STAT3 TLR4 MET CCNA2 DAG1 NCOA6 RGS16 CDCP1 THRB PRKCD POLR2K S1PR2 EIF3D WASL AKT1 MICAL1 KDR TP53 RRAS RTN4 MED21 PECAM1 SDCBP SNX3
HIF1A CAV1 ISG20L2 USP8 TNFRSF1A CYP2S1 PTGER2 EFS RPS6KB1 KRT10 DLGAP4 CREBBP POLR2L RPS27 PDCD6IP STX17 PLD2 NEDD4 PDE6G RALGAPB CELSR2 CCND1 HK1 PDGFRB CSF1R
NCSTN ISG20 RIN3 S1PR1 DOCK1 BICRA CD44 ERBB3 ABL1 CAV2 PDIA2 EGLN1 PTPN1 FMO5 FAS TYRO3 CFL1 DLGAP2 SHB TRAF3 HEMGN HNRNPK KCNA5 POLR2A FSD1
ACTB CENPV MYLK LYN GLRX3 FANCA GAB1 GAB2 CBLB NR3C1 AIRE PIK3R3 PAK2 MAPT ADAM15 ERBB2 DOCK3 DUSP15 CORO7 EFNA5 RIGI RASA1 POLR2F RXRA CD63
ABI1 CBLC STUB1 RPL13 RET CD46 VDAC3 PTPRA OGN OCRL GRK2 SHANK3 ALK PTPN21 PCDHGC3 HCK TRPC6 KCNA4 XPA POLR2E SNCA EGFR FYN SH3BP2 PELP1
HDAC3 APOL5 RPS6KB2 RORC CUL9 ARHGAP17 POLD1 DLX4 PRUNE2 TGM2 TULP4 PAG1 FBXO5 LIG3 PALM2AKAP2 CCNL2 PLCG1 IKBKB TRPV4 ENO1 DNM2 EVL MAP2 PHACTR2 NFKBIA
SKAP2
